Gene list: impaired lung alveolus development
Species: Mus musculus (genes given as human orthologs)
Database: Harmonizome dataset MPO Gene-Phenotype Associations
Description: a block or reduction in the formation of the sacs for holding air in the lungs, which are formed by the terminal dilation of air passageways (Mammalian Phenotype Ontology, MP_0006027)
Link: http://www.informatics.jax.org/searches/Phat.cgi?id=MP:0006027
Set type: phenotype
Association: gene-phenotype associations from phenotyping studies of knockout mice
Measurement: association by various assays depending on phenotype

Genes (37):
TMTC3 NPAS3 DHCR7 NEUROD1 TIMP3 PDGFA TGFB3 EGFR HBEGF FGFR2 CITED2 CEBPA PECAM1 ELN PTGES3 LMNB1 RARB CBY1 CREB1 ERRFI1 WWTR1 FBN1 FGF10 LYST FGFR3
FBLN1 MMP2 NR3C1 TMEM38B BAG6 FOXP2 LFNG FOXF1 HOXA5 HOPX PKDCC MMP14
